Relations of Homo sapiens NECTIN2 in MSigDB transcription factor motif sets, through Pathway Commons

NECTIN2 has its expression controlled by GATA1; GATA3; GATA6; LEF1; LMO2; MAZ; SP1; TCF3.